Gene set: Epilepsy juvenile absence
Species: Homo sapiens
Database: Enrichr library Rare Diseases AutoRIF ARCHS4 Predictions
Set type: genes associated with a disease
Resource: https://amp.pharm.mssm.edu/geneshot/

Genes (200):
ABCA2, ADAM11, ADAM22, ADCY1, ADGRB2, AGAP2, AK5, ANK2, APBA1, APBB1, APLP1, ARHGEF4, ARNT2, ASPNAT, ATP1A2, ATP1A3, ATP1B2, ATP2B2, ATP2B3, B3GAT1, BRSK1, BRSK2, BSN, CA11, CABP1,
CADM2, CADM3, CALM1, CALM3, CAMK2A, CAMK2B, CAMK2N1, CAMKK2, CASKIN1, CCK, CDK5R2, CEND1, CHD5, CHN1, CHRM1, CLIP3, CLSTN3, CNTNAP1, CPLX1, CPLX2, CPNE6, DIRAS1, DIRAS2, DLG2, DLG4,
DLGAP1, DLGAP3, DNAJC6, DNM1, DNM3, DOCK3, EPB41L1, FAIM2, FAM131B, FAM163B, FBXL16, GABBR1, GABBR2, GABRA1, GABRD, GABRG2, GALNT17, GAS7, GDI1, GNAO1, GPRC5B, GRIN1, GRIN2A, HAPLN4, HCN2,
HPCA, HPCAL4, IDS, IQSEC3, JPH3, JPH4, KCNA2, KCNC1, KCNC2, KCNH3, KCNJ4, KCNJ9, KCNQ2, KCNS1, KCNT1, KIAA0513, KIF1A, KIF1B, KIF3C, KIF5A, KNDC1, LGI3, LMTK3, LYNX1, MAP1A,
MAPK8IP1, MAPK8IP2, MAPRE3, MAPT, MCF2L, MTURN, NAPB, NCDN, NCS1, NDRG2, NDRG4, NFASC, NGEF, NPTX1, NPTXR, NRGN, NRXN2, NYAP1, OLFM1, PACSIN1, PAQR6, PCDHGC5, PDZD4, PEX5L, PHF24,
PHYHIP, PIANP, PLEKHB1, PNMA8B, PPFIA3, PPFIA4, PPP2R2C, PREPL, PRKAR1B, PRRT2, PSD, PTPN5, RAB3A, RAB6B, RAP1GAP, RAPGEF4, RASGRF1, RBFOX1, RBFOX3, RIMS3, RP5-1187M17.10, RPH3A, RUNDC3A, SCAMP5, SCD5,
SCN2A, SCN2B, SEPTIN3, SEPTIN4, SEPTIN5, SLC12A5, SLC17A7, SLC1A2, SLC22A17, SLC25A23, SLC6A1, SLC6A17, SLC6A7, SLC8A2, SNAP25, SNAP91, SNCB, SNPH, SPTBN4, SRCIN1, STMN3, STX1B, STXBP1, SULT4A1, SV2A,
SV2B, SYN1, SYN2, SYNGR1, SYNPR, SYP, SYT1, SYT11, TEF, THRA, TMEM130, TMEM151A, TMEM151B, TMEM59L, TMOD2, TPPP, TSPAN7, TUBB4A, UNC13A, UNC5A, VAMP2, VSNL1, YWHAG, YWHAH, ZNF365
